# mesenchymal cell differentiation involved in kidney development

Organism: Rattus norvegicus
Source: Gene Ontology annotations
Aspect: biological process
Evidence codes: ISO sequence orthology

The process in which relatively unspecialized cells acquire specialized structural and/or functional features that characterize the mesenchymal cells of the kidney as it progresses from its formation to the mature state.

Genes annotated directly (2):
- Amer1 (APC membrane recruitment protein 1): acts upstream of or within, ISO
- Six2 (SIX homeobox 2): involved in, ISO

Further genes annotated to more specific terms (3):
Tcf21 Osr1 Pax2

Identifier: GO:0072161
Parent terms: is a mesenchymal cell differentiation; is a cell differentiation involved in kidney development; part of kidney mesenchyme development
Child terms with annotated genes: metanephric mesenchymal cell differentiation (3)
